# BEACH domain containing 

Organism: Homo sapiens
Source: HGNC gene groups

References: PMID:23521701.

Members (9):
LRBA LYST NBEA NBEAL1 NBEAL2 NSMAF WDFY3 WDFY4 WDR81

Identifier: HGNC group 1230
